# cellular response to arsenite ion (GO:1903843)

Organism: Mus musculus
Source: miEAA, GO Annotations indirect mature

microRNAs (2):
- mmu-miR-17-5p
- mmu-miR-140-5p
